Compound: Metandienone
Species: Homo sapiens
Database: DSigDB
Evidence: text mining of abstracts

Genes named with it (1):
- AKR1B1 (aldo-keto reductase family 1 member B): PMID 20020362, 20020362, 21290409, 23675320, 22231507
